Organism: Bos taurus
Source: Gene Ontology annotations
Aspect: biological process
Evidence codes: IBA biological aspect of ancestor; IEA electronic annotation

Genes annotated directly (1):
- PRF1 (perforin 1): involved in, IBA; IEA

Genes annotated directly: involved in, IEA (7):
RELA LAPTM5 DLEC1 ABI3 KLF4 DAPK1 PRDX2

GO term: defense response to tumor cell
Reactions triggered in response to the presence of a tumor cell that act to protect the cell or organism.
Identifier: GO:0002357
Parent terms: is a response to tumor cell; is a defense response
